protein homodimerization activity
Nakaseomyces glabratus CBS 138, Gene Ontology annotations

Binding to an identical protein to form a homodimer.

Identifier: GO:0042803
Parent terms: is a identical protein binding; is a protein dimerization activity
Aspect: molecular function
Evidence codes: IEA electronic annotation

Genes annotated directly: enables, IEA (4):
GPD1 GPD2 MGE1 TBF1
